regulation of oxidative phosphorylation (GO:0002082)
Danio rerio, FishEnrichr library GO Biological Process 2018

Set type: genes annotated to a Gene Ontology biological process

Genes (9):
cox7a1, cox7a2a, cox7a2b, cox7a2l, pgk1, ppifb, scn1lab, smn1, uqcc2
